# snitrosylation

Organism: Homo sapiens
Source: Harmonizome dataset GeneRIF Biological Term Annotations
Set type: biological term
Association: gene-biological term associations from literature-supported statements describing functions of genes
Measurement: association by literature curation

The covalent addition of a nitric oxide (NO) group to the sulphur (S) atom of a cysteine residue in a protein, to form peptidyl-S-nitrosyl-L-cysteine. (Gene Ontology, GO_0018119)

Genes (78):
ATP2A1, GCK, RELA, GPC1, TP53, EGFR, NSF, APP, INS, FASLG, ITGB2, DNM1L, SP1, MAPK3, PTEN, TNFSF10, MARCHF5, PRKN, PRDX1, SCN5A, ESR1, ARRB2, FAS, DUSP1, EP300,
CAV3, PTGS2, PARK7, XPO1, HIF1A, AKAP3, PDE3B, S100A1, NOS1, GAPDH, ESR2, PANX1, ITGA6, TGM2, AGTR1, NOS2, SLC10A1, MMP9, MIF, SEMG2, CASP8, PIK3CA, MAPK1, MEF2C, NOS3,
AKAP4, RAF1, TXN, HRAS, TXNIP, RYR1, CRP, PLA2G4A, PTK2, PTPN1, SIAH1, AGT, PRDX2, CACNG2, NFKB1, DNM1, ADRB2, CDK5, ADH5, GSTP1, ATP2A2, GRIA1, AKT1, SEMG1, APOE,
HSP90AA1, BCL2, DNM2
